osteosarcoma
Homo sapiens, Harmonizome dataset DISEASES Experimental Gene-Disease Association Evidence Scores

A sarcoma originating in bone-forming cells, affecting the ends of long bones. It is the most common and most malignant of sarcomas of the bones, and occurs chiefly among 10- to 25-year-old youths. (From Stedman, 25th ed). A malignant mesenchymal tumor arising from the bone.|A usually aggressive malignant bone-forming mesenchymal tumor, predominantly affecting adolescents and young adults. It usually involves bones and less frequently extraosseous sites. It often involves the long bones (particularly distal femur, proximal tibia, and proximal humerus). Pain with or without a palpable mass is the most frequent clinical symptom. It may spread to other anatomic sites, particularly the lungs. (Experimental Factor Ontology, EFO_0000637)

Set type: disease
Association: gene-disease associations by integrating evidence from experimental studies
Measurement: genetic association by data aggregation from genome-wide association and other genetic association studies

Genes (5):
- GRM4 (glutamate metabotropic receptor 4)
- ADAMTS6 (ADAM metallopeptidase with thrombospondin type 1 motif 6)
- ADAMTS17 (ADAM metallopeptidase with thrombospondin type 1 motif 17)
- TASOR2 (transcription activation suppressor family member 2)
- DLEU1 (deleted in lymphocytic leukemia 1)
